intestinal volvulus
Caenorhabditis elegans, Alliance of Genome Resources disease annotations

An intestinal obstruction characterized by abnormal rotation of the intestines.

Identifier: DOID:8445
Synonyms: familial intestinal malrotation; intestine volvulus; twist of intestine, bowel, or colon; volvulus; volvulus of midgut
Parent terms: is a intestinal obstruction; is a Torsion Abnormality; is a Digestive System Abnormalities
Evidence codes: IEA electronic annotation

Associated genes (1):
- egl-15 (Myoblast growth factor receptor egl-15;receptor protein-tyrosine kinase): implicated via orthology, IEA based on FGFR2 (Hsa)
